Organism: Homo sapiens
Source: Enrichr library Elsevier Pathway Collection
Set type: genes taking part in a curated pathway
Resource: http://www.transgene.ru/disease-pathways/

Genes (16):
- ADAMTS10 (ADAM metallopeptidase with thrombospondin type 1 motif 10)
- ADAMTS17 (ADAM metallopeptidase with thrombospondin type 1 motif 17)
- ASB10 (ankyrin repeat and SOCS box containing 10)
- CYP1B1 (cytochrome P450 family 1 subfamily B member 1)
- FOXC1 (forkhead box C1)
- LMX1B (LIM homeobox transcription factor 1 beta)
- LOXL1 (lysyl oxidase like 1)
- LTBP2 (latent transforming growth factor beta binding protein 2)
- MYOC (myocilin)
- NTF4 (neurotrophin 4)
- OPTN (optineurin)
- PAX6 (paired box 6)
- PITX2 (paired like homeodomain 2)
- SLC4A4 (solute carrier family 4 member 4)
- TBK1 (TANK binding kinase 1)
- WDR36 (WD repeat domain 36)

Gene list: Genes with Mutations Associated with Glaucoma
